Hypoplasia hepatic ductular
Homo sapiens, Enrichr library Rare Diseases AutoRIF Gene Lists

Set type: genes associated with a disease
Resource: https://amp.pharm.mssm.edu/geneshot/

Genes (22):
CEACAM5, POLK, ONECUT1, PLA2G6, PKHD1, FOXA2, FOXA1, HHEX, SPARC, NOTCH2, MALL, TGFB1, ATP5MC1, SOX10, XBP1, GFER, RBPJ, SOX9, TG, ACSL5, RELA, ITCH
